Organism: Homo sapiens
Source: Enrichr library Rummagene transcription factors
Set type: gene sets mined from supplementary tables of open-access papers
Resource: https://rummagene.com/

Genes (34):
- ACSM2B (acyl-CoA synthetase medium chain family member 2B)
- CRY2 (cryptochrome circadian regulator 2)
- KAZN (kazrin, periplakin interacting protein)
- TMEM204 (transmembrane protein 204)
- GABARAPL1 (GABA type A receptor associated protein like 1)
- NDFIP1 (Nedd4 family interacting protein 1)
- PTGER3 (prostaglandin E receptor 3)
- SLC45A1 (solute carrier family 45 member 1)
- MAN2C1 (mannosidase alpha class 2C member 1)
- ANGPTL1 (angiopoietin like 1)
- PER1 (period circadian regulator 1)
- SORBS2 (sorbin and SH3 domain containing 2)
- HPX (hemopexin)
- ESR1 (estrogen receptor 1)
- GABARAPL3 (GABA type A receptor associated protein like 3 (pseudogene))
- TRIM69 (tripartite motif containing 69)
- ECM2 (extracellular matrix protein 2)
- CLEC16A (C-type lectin domain containing 16A)
- ACSM2A (acyl-CoA synthetase medium chain family member 2A)
- ETFRF1 (electron transfer flavoprotein regulatory factor 1)
- GIMAP5 (GTPase, IMAP family member 5)
- DNASE1L3 (deoxyribonuclease 1L3)
- ADRA2B (adrenoceptor alpha 2B)
- GADD45G (growth arrest and DNA damage inducible gamma)
- GNA14 (G protein subunit alpha 14)
- HADH (hydroxyacyl-CoA dehydrogenase)
- SYBU (syntabulin)
- SOCS2 (suppressor of cytokine signaling 2)
- PLVAP (plasmalemma vesicle associated protein)
- PRSS36 (serine protease 36)
- ECHDC2 (enoyl-CoA hydratase domain containing 2)
- SORD (sorbitol dehydrogenase)
- LGSN (lengsin, lens protein with glutamine synthetase domain)
- RAMP3 (receptor activity modifying protein 3)

Gene list: PMC10256799-41598 2023 36660 MOESM3 ESM.pdf-1-DLX6 DLX6
Study: PMC10256799
